Organism: Homo sapiens
Source: DGIdb

Targets (4):
- SMN1 (survival of motor neuron 1, telomeric): DTC
- GRM1 (glutamate metabotropic receptor 1): modulator; GuideToPharmacology
- CYP3A4 (cytochrome P450 family 3 subfamily A member 4): DTC
- SMN2 (survival of motor neuron 2, centromeric): DTC

Compound: JNJ16259685
